Organism: Homo sapiens
Source: Probes & Drugs

Targets (7):
- MAP3K1 (mitogen-activated protein kinase kinase kinase 1): inhibitor; biochemical pActivity 6.29
- SLK (STE20 like kinase): inhibitor; biochemical pActivity 6.36
- MAP4K5 (mitogen-activated protein kinase kinase kinase kinase 5): inhibitor; biochemical pActivity 7.51
- PLK1 (polo like kinase 1): inhibitor; biochemical pActivity 7.09; cellular pActivity 8.7
- MAP4K2 (mitogen-activated protein kinase kinase kinase kinase 2): inhibitor; biochemical pActivity 6.08
- ACOX1 (acyl-CoA oxidase 1): inhibitor; biochemical pActivity 5.9
- STK10 (serine/threonine kinase 10): inhibitor; biochemical pActivity 6.48

Compound: GSK448459A
